Organism: Homo sapiens
Source: ChEA3 tissue library, upper GI
Content: genes co-expressed with the factor in samples of this tissue

Co-expressed genes (300):
BMS1P7, RP11-686G8.1, RP11-123K3.4, OR5BK1P, RP11-403I13.4, BMS1P3, C5orf67, RP11-1036E20.7, CYP4A26P, CTD-2547E10.6, RP11-403I13.9, RP11-1221G12.2, ANTXRLP1, AP005242.1, RP11-369J21.13, ACOT6, AF011889.5, RP11-55J15.2, RP11-84A14.6, RP11-141C7.5, RBMY2BP, RP11-274B21.13, CTD-2285G11.1, RP11-73B2.6, DPPA2P4,
TUBA3E, ANKRD20A17P, RP11-262H14.11, SAA4, GPR79P, HPD, MT1DP, AC096579.13, RP11-69H7.2, IGHGP, SAA2-SAA4, RNF2P1, KRTAP5-2, AQP2, CLDN34, AC004381.8, MYBPC1, AC010642.2, TRGV2, XXBAC-BPG32J3.20, OOSP1, GCSHP3, RP11-100G15.12, PPP1R2P1, AC027682.1,
AC007272.3, HHATL, AL450992.6, PDZK1P1, DUXAP8, AC131097.4, RP11-495P10.10, WHR1B, NLRP3P1, RP11-303G3.6, TUBA3D, RPL23AP1, RP11-885B4.2, IGKJ2, MED28P7, RP3-511B24.5, SPTLC1P1, TRGV1, RP11-403P17.5, TRBV27, SIGLEC22P, CH17-478G19.2, DEFB109B, TSSK1B, PGBD4P3,
CYP4F25P, AC010547.9, RP11-132M7.2, NUP210P3, YTHDF3, RP11-392E22.5, PCBP2P1, IFITM4P, AC114737.3, RNY4P13, NBPF5P, RP11-58C22.1, RP11-23J9.6, IGKJ1, SFTA3, RP11-193F5.4, RP11-50E11.2, RBMY2CP, RBMY2DP, BP-2171C21.2, XXBAC-BPG181B23.6, AP002884.2, FAM25BP, OR7E28P, GRIFIN,
RP11-96A1.4, RP11-236F9.2, OR8T1P, NBPF7P, TSSK2, PRSS51, SPDYE18, HNRNPA1P7, ADAM21, TTN, LDC1P, AC018804.6, ANTXRL, FAM91A3P, FRG2KP, HCG22, RP11-690I21.3, TMSB4XP6, BMS1P21, SNX18P26, AC003958.1, KRT41P, RP11-404P21.9, OR52V1P, UBE2L4,
DRC11L, AGAP13P, CATSPERZ, TRIM17, RP11-157L3.6, RP11-645C24.4, UBE2L2, ZNF705EP, RP11-702H23.2, DDIT4L, OR6E1P, RP11-15B24.3, IMPA1P1, PKD1L3, ULK4P2, PFN1P10, KRT18P7, MRPS6P2, TRGV4, ST3GAL1P1, IGKV1D-33, REG3G, RP11-231I13.2, OR5BT1P, IGKJ4,
TRGV3, PARP4P3, RP5-1173I20.1, C3orf85, AF001550.9, RP11-343C2.9, FAM238A, EIF4BP2, KRT37, KRT18P60, RP11-119F19.4, RP11-402G3.3, CDRT15P1, CTD-2313N18.7, UMOD, RP3-465N24.5, UOX, OR1H1P, AC093724.2, ANKRD18CP, TPBGL, IGHE, CTC-250P20.2, AC007389.1, NUS1P2,
CACNA1S, ORM1, FAM90A12, RP11-23J9.7, CAPN3, RP11-192N10.2, RBMY2AP, CSPG4P13, OR6F1, RP1-172N19.1, CDRT15, HCG27, RP11-119D9.4, MAL2, AC144568.4, MYOT, RP11-65N13.6, GS1-259H13.13, GAPDHS, KCNK4, RBBP4P2, AC012501.3, RP11-723O4.3, TP53TG3D, SYT14P1,
HSFY2, MAGEB17, MT1CP, RNASE2, AC098826.5, IFNWP19, AC073464.7, RP11-605P22.1, RPL29P23, CALML3, ENPP7P3, RP11-848G14.2, RP13-228J13.10, RAB40AL, CTD-2575K13.6, RP11-403F21.4, IGKV3OR2-268, MYH7, LRRC37A15P, SIGLEC6, RP11-474N8.9, ZP3RP, RP11-454P7.3, RP13-210D15.9, CPO,
RP11-613H2.1, RP11-119J18.1, DPYS, RP11-508N22.9, RP11-402G3.5, RP11-346M5.1, LDHAL6B, CYP2G1P, LILRA3, ZBTB32, TRGV5, RP1-172H20.4, KRT8P47, CRP, SLC25A24P1, FGL1, AC055876.1, GOLGA8M, UBE2Q2P11, SERTM2, CEACAM20, OR5BA1P, NBEAP3, ENPP7P4, OR10AB1P,
NRN1L, KRT8P46, RP11-12A20.11, RP11-81A22.5, SPATA20P1, CLCA3P, VWFP1, RP11-506K19.1, AC092835.2, RP11-106M3.2, XX-FW81066F1.2, AKR1C8, CTD-2007N20.1, BPIFB9P, RPL23AP51, PPP1R2P2, RP11-551L14.8, FDPSP7, RP11-618P13.1, RPSAP65, OR52H2P, BLID, FAM187B2P, HMGN2P35, MRPL35P3,
PPP1R2, PRAC2, HMGN2P27, OR2C3, PRR13P1, KRT18P34, RP5-1065J22.4, C3orf80, CSPG4P5, AL365273.1, AC068279.3, RP13-210D15.4, PSPC1P1, CA3, ACSM5, RP11-184J23.2, SLC6A21P, RP11-382B18.5, MALL, RP11-741G21.1, RP11-440I14.4, LBP, FAM25A, HMGN2P20, IL9RP3

Transcription factor: ZNF267 (zinc finger protein 267)
